Organism: Homo sapiens
Source: Enrichr library MAGMA Drugs and Diseases
Set type: genes mapped to variants associated with a trait
Resource: https://github.com/nybell/drugsets/tree/main/DATA/GENESETS

Genes (12):
BCHE, FGF6, HSPA8, KCNA1, KCNA5, LIF, MYOD1, NRG1, SCN10A, SCN4A, SCN5A, TNF

Set: Caudal Epidural Block
